Organism: Homo sapiens
Source: Harmonizome dataset PFOCR Pathway Figure Associations 2024
Set type: pathway
Association: protein-pathway associations extracted from figures in published literature
Measurement: association by literature curation

Genes (18):
CD82, CDKN2A, CRYAA, DIAPH1, DUSP1, FASN, HOMER2, HSPB1, IL2, JUN, JUND, PSMB10, RGS16, RHOA, SLC27A1, TGFB1, TNF, YY1

Set: PMC1479345__F3
Pathway analysis (Pathway Figure Optical Character Recognition, )
Study: PMC1479345
Link: https://pfocr.wikipathways.org/figures/PMC1479345__F3.html
